positive regulation of T-helper 2 cell activation
Macaca mulatta, Gene Ontology annotations

Any process that activates or increases the frequency, rate or extent of T-helper 2 cell activation.

Identifier: GO:2000570
Synonyms: positive regulation of Th2 cell activation
Parent terms: is a positive regulation of CD4-positive, alpha-beta T cell activation; is a regulation of T-helper 2 cell activation
Regulates: positively regulates T-helper 2 cell activation
Aspect: biological process
Evidence codes: IEA electronic annotation

Genes annotated directly (1):
- PRKCQ (protein kinase C theta): involved in, IEA
